Set: LINC01424
Species: Homo sapiens
Database: Enrichr library lncHUB lncRNA Co-Expression
Set type: genes whose expression correlates most with the named gene across public RNA-seq samples
Resource: https://amp.pharm.mssm.edu/lnchub/

Genes (100):
TRPT1, HINFP, RAD9A, CDK3, CHTF18, SRRT, TRMT1, MSH5-SAPCD1, BCL2L2-PABPN1, GLI4, GADD45GIP1, ZNF276, SAPCD1, E4F1, SNRNP70, BRICD5, CENPT, PAXX, DMAP1, ATP6V1G2-DDX39B, LUC7L, PABPN1, QTRT1, PPP2R3B, POP5,
ZNF337, CXXC1, RPL14, KAT2A, NPIPA5, TBC1D3K, INTS11, SETD4, HEXD, PJVK, U2AF1, EME2, MRPS26, METTL26, SNRPA, PHKG2, NPIPA9, TRMT2A, FAM193B, YJU2B, PPP1R35, OXLD1, PFDN6, TRMU, AKAP8L,
NPIPA7, CLASRP, SDR39U1, C1orf35, C3orf62, PRKRIP1, LBHD1, DPH7, C19orf44, SAMD1, PIDD1, TIGD1, ZNF692, CENATAC, NPIPA8, CDK5RAP3, NPIPA3, MUTYH, RNASEH2C, ARL16, NPIPB11, NEIL1, INO80E, LOC102724594, METTL3,
NPIPA2, PNKP, SUGP1, NPIPB7, P2RY11, NAT9, ING5, DDX51, YPEL1, ZNF783, ZBTB48, NPRL2, ATG4B, BCS1L, TRAIP, ANKS3, PRR22, PCED1A, ATXN7L2, AAAS, DALRD3, QTGAL, PRR3, WASHC1, DUSP28
